Organism: Homo sapiens
Source: Harmonizome dataset Pathway Commons Protein-Protein Interactions
Set type: interacting protein
Association: protein-protein associations from low-throughput or high-throughput protein-protein interaction data
Measurement: association by data aggregation

Genes (663):
MED20, PRKAR2A, ATP5F1C, GPA33, TRIM28, HNRNPK, NUCLEOLIN, IGF2BP2, PHB2, RFT1, MCAM, SLC2A3, CTNNA1, ITGA6, TNPO3, AUP1, RAB11A, PDCD10, PTPRJ, KRTCAP2, ABCC4, MAN2B1, ATP5F1D, SPTBN1, DYNC1H1,
UBE3C, FOLR1, XPO1, TREML2, SLC25A13, CD47, RANBP9, DNAJC11, EYS, SSR4, UQCRC1, IL13RA2, TNPO1, RPL15, SUMF1, DNM2, AP2A2, EPHX1, RPSA, STAT3, GAA, HNRNPDL, LRRC59, DNAJA1, RAD23A,
KRAS, RAB5B, COX6C, UQCRC2, PARP1, CRTAP, M6PR, AURKB, TOMM22, CLCC1, PSMC6, USP7, FAR1, MOGS, MLLT11, RAB4A, RPL17, RPN1, CHCHD6, SPAG5, HSPA13, ADGRE5, CSTA, RAB10, NDUFA5,
EEF1B2, MAIP1, TMEM205, COPA, TMED9, NUP210, TBC1D15, PPT1, ADD1, TOMM34, RPL19, HNRNPM, RAB1A, CANX, PIGT, YWHAG, MED16, CAPRIN1, ATP5PB, HECTD1, PPP6C, LETM1, GTF3C3, CD36, XPO5,
DNAJB12, NCSTN, ACSL1, PSMD2, ALG1, CCT7, WASHC4, CHCHD3, ATP2A2, TOR1AIP1, ATP5F1B, ITGA2, TUBB, PGAM5, NIPSNAP1, P3H1, NAP1L1, DDX20, ACSL3, RPL23A, ESYT1, PAXIP1, A2M, DDOST, AFG3L2,
SYNGR1, C1QBP, RAB21, HLA-A, SLC3A2, USP4, MYL6B, HSPA8, CTSD, SLC2A1, RPL7, FANCD2, CLPB, AKT1, AIFM1, NUP205, COBLL1, RUVBL1, PABPC1, SGSH, ELOC, SRP72, FLNA, CD109, MED15,
CEPT1, RPL26, TTI1, TRAP1, SPTLC1, FKBP8, RPLP1, SLCO3A1, HADHA, GLMP, IQGAP1, POLR2B, XPOT, SERBP1, PTP4A3, GIGYF1, TUBB4B, PACC1, ELOB, BPNT1, LAMA5, OSBPL8, EPB41L1, IARS1, UBQLN2,
IMMT, CD59, HADHB, MARCKS, MPZL1, CCNC, SMC1A, NDUFS3, DNAJA4, IMPDH2, ATXN10, NSDHL, ICAM2, SPTAN1, ATXN2L, PCYOX1, WRNIP1, DNAJC7, RTN4, AP2B1, SCAMP3, HEXA, CDC42, EMD, DYNC1I2,
ATR, SLC25A4, RUVBL2, SLC7A5, NDUFA8, CALM1, RBBP4, VAT1, DNASE2, HM13, RAB7A, GLUD1, KPNB1, RAC2, ILF3, ADGRL4, CLPTM1, HSP90AB1, CAD, PGRMC1, ACTB, COX4I1, SLC9A7, FAF2, HSPBP1,
PODXL2, ATP5MF, ARL8A, MDN1, LPCAT1, GPAT4, VAC14, LMBR1, SRP14, TUBB6, FLNC, TIMM50, VAMP3, CLU, SUN2, TNPO2, ATP5MK, RDH11, SLC2A14, RPL12, TRAFD1, RHOB, BARD1, FKBP10, SLC29A1,
PTTG1IP, ALYREF, PITPNB, RPS28, DPP7, ENO1, SLC25A1, RAI14, GNS, STT3A, SSR1, TUBB3, RAD23B, ARHGEF10L, NDUFAF3, NOMO1, SEC61A1, RPL27, LNPEP, TPBG, GBA1, MYL12A, PLOD1, MSN, EMC1,
ADNP, MED14, TUBA1C, EZR, NPC1, HGSNAT, PLCB3, FDFT1, CD63, MYL6, GET3, RDH13, C3, ACSL4, PCBP1, SMC4, CDIPT, ESYT2, ARL8B, MED12, COXFA4, PIGR, HACD3, MUC13, CSE1L,
MAPRE1, RPL18, NPM1, TOMM70, CLDND1, LGALS3BP, YME1L1, LRPPRC, PSMD6, SLC7A1, TMEM181, POLDIP2, YWHAQ, MED9, ATP2B4, RAB2A, PIGS, CYB5R3, PHACTR4, PPP2R1B, MMS19, RPL3, RAB5C, RPL35, TMEM33,
ANXA2, CAPZB, TMED2, APMAP, MED26, GNPAT, AGR2, MTDH, ITGB4, FKBP9, RPS6, TM9SF2, STT3B, ERLIN2, CIP2A, EIF2S1, RPLP2, TM9SF4, SCARB1, SEC22B, ITGA5, LMAN1, FAM162A, RPL22, HYOU1,
IPO7, GDPD1, MAD2L1, UNC45A, SERPINA1, KLHDC2, TUBA1B, SLC25A11, MLF2, NCEH1, ATP5PF, TAGLN2, ATAD3A, SACM1L, UBC, IWS1, SLC46A1, PCBP2, RPL36, ITGA3, DYNC1LI2, SLC25A3, SLC37A4, CAMK2G, PHGDH,
NUP93, ARFGEF1, SKP1, RAB6A, MED25, SIAE, NDUFS2, TARS2, CPT2, YWHAZ, ITGB1, TTC1, LAMP1, CST4, VAPA, XRCC5, ASAH1, TSPEAR, PIP, PCNA, POLR2H, CCDC85C, RPS14, NOMO3, LPCAT2,
CD276, RPL13, PSAP, SDF4, SMC3, STUB1, MED27, TUBB2A, LAMP2, P4HA1, NLRX1, MED4, SLC43A3, RAB12, PTGES2, SRP68, TECR, RAB1B, FAM186B, DTYMK, STOM, PLEC, IPO8, CAND1, CLPP,
TMX3, DHRS7, RPS3A, DAD1, SSR3, SEL1L, CDCP1, SLC25A6, RAB14, RPS4X, COMT, DHCR7, EPCAM, SEC61B, BCAP31, HSPA1B, GUSB, LAMC1, TPP1, ANXA1, GNB3, YWHAE, TMEM161A, PIKFYVE, CLN5,
SPTLC2, CYP51A1, SYPL1, CHP1, DSG1, ABHD12, FANCI, DPM1, PTOV1, POLR2A, TUFM, ZMPSTE24, POFUT4, KPNA2, ALDH3A2, TUBB4A, ITGB5, RFC3, HUWE1, CCT5, NDUFA13, DNAJA2, TRIP13, EMP3, UPF2,
MPZL2, VDAC2, SLC11A2, COX17, SUCLA2, YBX1, PPP2CB, RPS27, ATP6AP1, SLC25A12, RPL21, PLXNB2, HEATR1, SYNGR2, SDCBP, CLTA, ACTN4, SLC1A5, SCCPDH, EIF4A1, FBN1, VCP, CCDC124, NDUFS7, FAP,
MED23, CERS1, PRNP, MIF, EHD1, ECPAS, GID8, ASPH, TBCD, MED17, MED13, PYCR2, CD44, MYO1A, PHB1, BAG2, ATP5F1A, ARFGEF2, EEF2, ARCN1, RPL29, ACOT8, FLNB, RPL8, EEF1G,
ADRB2, UBE2C, ATP5MG, RPL6, ATAD3B, PTPN1, HNRNPD, ECE1, EPRS1, CD9, RPL23, AKAP8L, TMEM87A, BAX, RDX, SPPL2A, STAT2, SCARB2, DHRS7B, CDK19, VIM, UFL1, MED13L, RSU1, TSPAN3,
SLC25A10, FCHO2, RPL5, COPB1, TXN, IRAK1, SETD3, HSPA6, SFXN1, BZW1, RRAS, RCN2, PLOD2, DDB1, ATP5PD, MARS1, SLC25A18, BRCA1, SRPRB, RAB15, STIP1, RPL4, SYNJ2BP, DSTN, HLA-C,
NOP58, TMED10, TMX1, SNRPF, YWHAB, ATP6V0A2, CYB5B, IGF2R, HSPD1, NDUFAF4, ERO1A, PLPP2, MON2, VPS37C, TIMM23, CCT2, SDHA, AP1B1, SCO2, SRSF2, COL5A1, BTN2A1, LMAN2, GCN1, TMEM109,
GOLGA2, CD40, NCLN, EMP1, TNS2, LYPLAL1, ATP1A1, ITGAV, CCDC47, CLTC, TXNDC15, RAB8A, GTF3C5, BTD, PTRH2, COPB2, HAX1, DYNC1LI1, MED24, SCFD1, NPTN, PGRMC2, RANBP1, L1CAM, MTX1,
ATP5PO, PLOD3, TFRC, ACP2, EIF3M, PPP2R1A, SLC36A4, SV2A, IRS4, MED29, COX5A, MTA2, CSTF1, ST13, PRKDC, ZNG1F, PPP2R5C, HSP90AA1, STOML2, PNKD, SLC16A1, TIMM10, RPL14, HSD17B12, SLC25A5,
P4HTM, B3GNT1, VDAC1, MED8, SLC15A4, PLA2G15, RAC1, RPN2, BSG, AGPS, CLPX, COLGALT1, SLC12A2

Gene set: ATP1B3
ATPase, Na+/K+ transporting, beta 3 polypeptide. The protein encoded by this gene belongs to the family of Na+/K+ and H+/K+ ATPases beta chain proteins, and to the subfamily of Na+/K+ -ATPases. Na+/K+ -ATPase is an integral membrane protein responsible for establishing and maintaining the electrochemical gradients of Na and K ions across the plasma membrane. These gradients are essential for osmoregulation, for sodium-coupled transport of a variety of organic and inorganic molecules, and for electrical excitability of nerve and muscle. This enzyme is composed of two subunits, a large catalytic subunit (alpha) and a smaller glycoprotein subunit (beta). The beta subunit regulates, through assembly of alpha/beta heterodimers, the number of sodium pumps transported to the plasma membrane. The glycoprotein subunit of Na+/K+ -ATPase is encoded by multiple genes. This gene encodes a beta 3 subunit. This gene encodes a beta 3 subunit. A pseudogene exists for this gene, and it is located on chromosome 2. [provided by RefSeq, Jul 2008] (NCBI Entrez Gene Database, 483)
Link: http://www.ncbi.nlm.nih.gov/gene/483
